# atrophy of testis

Organism: Mus musculus
Source: Alliance of Genome Resources disease annotations
Evidence codes: IEA electronic annotation

Associated genes (1):
- Brca2 (breast cancer 2, early onset): implicated via orthology, IEA based on Brca2 (Rno)

Identifier: DOID:11994
Parent terms: is a testicular disease
